FOXF1 (forkhead box F1)
Homo sapiens, ChEA3 tissue library, urinary

Content: genes co-expressed with the factor in samples of this tissue

Co-expressed genes (300):
PODN, PI16, SCARA5, ACTG2, MYH11, MYOCD, CRISPLD2, TMEM132C, PDLIM3, SHISAL1, PLPPR4, CFD, CILP, TGFB3, ADAM33, TACR2, ADGRD1, AOC3, HAND2, PID1, SGCA, SORBS1, RNF112, SYNPO2, MMP2,
SVIL, ZEB1, CACNA1C, IRAG1, SERPINF1, CNN1, ACTA2, MYOC, SMTN, SPARCL1, TBX5, VIT, ZCCHC24, SIGLEC6, HSPB6, MFAP4, PDZRN3, AC013461.1, PMP22, P2RX1, PRDM6, CASQ2, CHRM2, ADRA2A, EPHA3,
CCDC69, LPAR1, TPM2, LCN6, GEM, RP11-589M4.4, PPP1R12B, GLP2R, PSD, CH25H, TMOD1, FBXO32, RP3-354N19.3, RP11-314N13.10, TPSD1, ADAMTS4, TRPA1, FILIP1, MUSK, CDR1, RBMY2GP, HPSE2, CYGB, GSN, ABI3BP,
GAS7, FAM180A, CHRDL2, RPL7P25, RASL12, ABCA8, MRGPRF, DES, ZNF415P1, STC1, CTD-2562G15.2, KCNN3, AKAP13, ACTC1, APOD, POPDC2, NXPH3, MMP19, CSGALNACT1, ASB2, TBX20, COL15A1, IL6, MSRB3, TNXB,
DDR2, SRPX, GS1-115G20.2, PDZRN4, RPL23AP55, SYNE3, GLT8D2, RP11-415I12.2, CACYBPP1, ANGPTL2, HDAC4, SMOC2, LAMA2, PCDHGC4, C1orf21, JPH2, SNX9, PGM5, FHL1, RBFOX3, DMD, TAGLN, NIBAN1, IGHEP2, RP11-1060J15.3,
ADAMTS9, MAP1A, CNST, SLC18A2, SGCD, SLIT3, IL16, PER2, CTB-79E8.3, KANK2, TRGV8, PDE8A, SELE, ABCA1, XYLT1, CSF3, MYZAP, CTSG, ARHGEF25, ASB5, ZNF394, RPS27P16, NDUFA5P2, TPO, FNBP1,
RP11-382A20.1, HIVEP2, EBAG9P1, CYP2F2P, FBLN2, ZFPM2, SEPTIN7P1, PTGS2, RP11-428I12.1, MAP3K8, C11orf96, CTSK, GTF3AP2, TCP11L2, TWIST2, IL1R1, PRDM1, SH3PXD2B, C1R, ST6GALNAC5, RPL36AP33, RYR3, MEDAG, PLN, RPS2P44,
SMIM35, OR56B1, CSPG4, SVEP1, IL15RA, CCL3L3, CHSY1, PHB1P17, CREB3L2, RP11-526I8.2, MYLK, TSLP, OR4A12P, CMAHP, RASSF3, KCNMB1, DIAPH2, TSHZ3, GPRC5A, GREM2, DNMBP, ADAMTS8, LHFPL6, FBXL22, TMEM119,
LDHAL6B, RP11-872D17.8, HMGB1P21, COMP, RPL7P18, RP11-248C1.3, SPON1, TACR1, MTND1P14, FGF7, PILRA, GIMD1, GS1-124K5.12, EMILIN2, BPIFA4P, RETNLB, RP11-249L12.1, TPST1, SLC24A3, CSRP1, NFKB1, ESYT2, RP1-128O3.5, RP11-114M1.3, PRELP,
ITIH5, IRAK3, COL6A5, GALNT15, RASD2, FZD10, NR4A2, RPL12P11, SFMBT2, MARK3P3, NEURL1B, RIMS1, MTATP6P20, ZSWIM6, CRTC3, OR1H1P, RP11-589F4.2, LHFPL2, AK3P5, RUNX1T1, OR9G3P, CELF2, CPED1, AP000925.2, RPL35P3,
LMCD1, HMCN2, MAMLD1, CLMP, PLIN4, TNFAIP6, EEPD1, PPP3CC, RPL12P29, CD55, SH3D19, RPL21P8, ENTPD1, KRT8P34, TSPAN7, POLR3DP1, LSM1P1, RPL36AP41, RP1-69B13.2, SLFN14, AC007237.2, SLC43A1, DGAT2L6, RP11-6J24.3, DNAJB5,
IL1B, RP11-797J4.1, COL16A1, OR4C9P, ZBTB16, PIRT, GLIS3, AC007327.6, TIMP1, IGSF10, OR1I1, AP000936.1, RPL29P14, RPS12P31, COL14A1, OR14L1, GPR119, TPT1P10, DNAJB8, RP11-50I19.1, OR5F2P, CLIC4P2, LIMS2, RP11-639E23.1, CREB3L1
